# transepithelial chloride transport

Organism: Xenopus laevis
Source: Gene Ontology annotations
Aspect: biological process
Evidence codes: IEA electronic annotation

The directed movement of chloride ions from one side of an epithelium to the other.

Genes annotated directly (1):
- p2ry4.L (pyrimidinergic receptor P2Y, G-protein coupled, 4 L homeolog): acts upstream of or within, IEA

Identifier: GO:0030321
Parent terms: is a chloride transport; is a transepithelial transport
